Organism: Mus musculus
Source: miEAA, GO Annotations indirect mature

microRNAs (111):
- mmu-miR-466i-3p
- mmu-miR-210-3p
- mmu-miR-686
- mmu-miR-153-3p
- mmu-miR-1198-5p
- mmu-miR-324-3p
- mmu-miR-200a-3p
- mmu-miR-466k
- mmu-miR-1946a
- mmu-miR-29b-3p
- mmu-miR-202-3p
- mmu-miR-669a-3p
- mmu-miR-134-5p
- mmu-miR-1894-5p
- mmu-let-7d-5p
- mmu-miR-669i
- mmu-miR-760-5p
- mmu-miR-3971
- mmu-miR-690
- mmu-miR-425-5p
- mmu-miR-298-5p
- mmu-miR-875-3p
- mmu-let-7f-5p
- mmu-miR-466l-3p
- mmu-miR-669a-3-3p
- mmu-miR-1199-5p
- mmu-miR-706
- mmu-miR-434-3p
- mmu-miR-467f
- mmu-miR-340-5p
- mmu-miR-344e-3p
- mmu-miR-92a-3p
- mmu-miR-466d-5p
- mmu-miR-466p-5p
- mmu-miR-5135
- mmu-miR-344d-3p
- mmu-miR-200c-3p
- mmu-miR-804
- mmu-miR-680
- mmu-miR-374b-5p
- mmu-miR-363-3p
- mmu-miR-362-3p
- mmu-miR-98-5p
- mmu-miR-448-5p
- mmu-miR-466e-5p
- mmu-miR-21a-5p
- mmu-miR-339-5p
- mmu-miR-466i-5p
- mmu-miR-709
- mmu-miR-466n-5p
- mmu-miR-3473c
- mmu-miR-30e-5p
- mmu-miR-3089-5p
- mmu-miR-466f-3p
- mmu-miR-1981-5p
- mmu-miR-466m-5p
- mmu-let-7i-5p
- mmu-miR-1187
- mmu-miR-546
- mmu-miR-10a-5p
- mmu-miR-181a-5p
- mmu-miR-669f-3p
- mmu-miR-203-5p
- mmu-miR-1971
- mmu-miR-466l-5p
- mmu-miR-410-3p
- mmu-miR-9-5p
- mmu-miR-466h-5p
- mmu-miR-10b-5p
- mmu-miR-126a-5p
- mmu-miR-223-3p
- mmu-let-7c-5p
- mmu-miR-466j
- mmu-miR-669o-3p
- mmu-miR-182-5p
- mmu-let-7a-5p
- mmu-miR-138-5p
- mmu-miR-669m-5p
- mmu-miR-1961
- mmu-miR-17-5p
- mmu-miR-1912-3p
- mmu-miR-324-5p
- mmu-miR-29a-3p
- mmu-miR-669j
- mmu-miR-128-3p
- mmu-miR-466a-5p
- mmu-miR-124-3p
- mmu-miR-759
- mmu-miR-330-5p
- mmu-miR-329-3p
- mmu-miR-143-5p
- mmu-let-7b-5p
- mmu-miR-326-3p
- mmu-let-7e-5p
- mmu-miR-665-3p
- mmu-miR-3082-5p
- mmu-miR-369-3p
- mmu-miR-1195
- mmu-miR-448-3p
- mmu-miR-185-5p
- mmu-miR-137-3p
- mmu-miR-511-3p
- mmu-miR-125b-5p
- mmu-miR-139-5p
- mmu-let-7g-5p
- mmu-miR-692
- mmu-miR-702-3p
- mmu-miR-26a-5p
- mmu-miR-335-3p
- mmu-miR-20a-5p
- mmu-miR-34b-3p

microRNA set: cell fate specification (GO:0001708)
